# GOBP_REGULATION_OF_SYNAPTIC_TRANSMISSION_CHOLINERGIC

Organism: Mus musculus
Source: MSigDB 2026.2.Mm, GO biological process

regulation of synaptic transmission, cholinergic

Members (20):
Adora2a, App, Cacna1a, Camk2b, Chrna3, Colq, Dag1, Hspg2, Htr2c, Htr6, Ifng, Lama2, Musk, Nalcn, Ngfr, Slc18a3, Tac1, Tacr1, Tacr2, Uts2

Exact source: GO:0032222
